Organism: Homo sapiens
Source: Harmonizome dataset COSMIC Cell Line Gene Mutation Profiles (part 1 of 2)
Set type: cell line
Association: gene-cell line associations by mutation of gene in cell line
Measurement: gene mutation by data aggregation

Genes (4495):
A1CF, A2ML1, AACS, AADACL3, AADACL4, AAK1, AARS2, AARSD1, AASS, ABAT, ABCA1, ABCA13, ABCA2, ABCA3, ABCA4, ABCA5, ABCA6, ABCA7, ABCA8, ABCA9, ABCB1, ABCB10, ABCB11, ABCB4, ABCB5,
ABCC12, ABCC3, ABCC6, ABCC8, ABCC9, ABCD2, ABCG2, ABCG4, ABCG5, ABCG8, ABHD1, ABHD6, ABI2, ABI3BP, ABL1, ABLIM1, ABLIM3, ABRA, ACACB, ACAD9, ACADL, ACADM, ACAN, ACE, ACER1,
ACLY, ACOT6, ACOX2, ACP6, ACSBG2, ACSF3, ACSL5, ACSL6, ACSM1, ACSM2A, ACSM2B, ACSM3, ACSM4, ACSM5, ACSS3, ACTB, ACTC1, ACTG2, ACTL6B, ACTL7B, ACTL9, ACTN2, ACTRT2, ADA, ADA2,
ADAD2, ADAM11, ADAM18, ADAM19, ADAM2, ADAM21, ADAM28, ADAM32, ADAM7, ADAMDEC1, ADAMTS1, ADAMTS10, ADAMTS13, ADAMTS14, ADAMTS15, ADAMTS16, ADAMTS18, ADAMTS2, ADAMTS20, ADAMTS3, ADAMTS6, ADAMTS7, ADAMTS8, ADAMTS9, ADAMTSL1,
ADAMTSL3, ADAR, ADAT1, ADCY10, ADCY6, ADCY7, ADCY8, ADD1, ADGB, ADGRA1, ADGRA2, ADGRA3, ADGRB2, ADGRB3, ADGRE2, ADGRE3, ADGRF1, ADGRF3, ADGRF4, ADGRG4, ADGRG6, ADGRG7, ADGRL2, ADGRL3, ADGRV1,
ADH1B, ADHFE1, ADNP2, ADORA3, ADRB1, ADTRP, AFAP1, AFAP1L2, AFDN, AFF2, AFF3, AFG1L, AFG2A, AFP, AGA, AGAP7P, AGBL1, AGBL4, AGBL5, AGFG1, AGO2, AGPAT4, AGRN, AGXT2, AHDC1,
AHI1, AHNAK2, AHR, AHRR, AHSG, AIFM1, AIPL1, AIRE, AK4, AK9, AKAP1, AKAP11, AKAP13, AKAP4, AKAP6, AKAP7, AKAP8, AKR1B1, AKR1B10, AKR1B15, AKR1C4, ALAS1, ALAS2, ALB, ALCAM,
ALDH1A2, ALDH2, ALDH8A1, ALG10, ALG14, ALK, ALKAL1, ALKBH4, ALLC, ALMS1, ALOX15B, ALOX5, ALOX5AP, ALPK1, ALPK2, ALPK3, ALPP, ALS2CL, ALX4, AMBN, AMER3, AMHR2, AMIGO2, AMPD1, AMPD2,
AMPD3, AMPH, AMTN, AMY2A, ANAPC1, ANAPC5, ANGEL1, ANGPT4, ANGPTL1, ANGPTL4, ANK1, ANK2, ANK3, ANKAR, ANKDD1A, ANKRD10, ANKRD11, ANKRD13D, ANKRD17, ANKRD18A, ANKRD2, ANKRD22, ANKRD30A, ANKRD30B, ANKRD31,
ANKRD34B, ANKRD35, ANKRD36C, ANKRD44, ANKRD52, ANKRD60, ANKS1A, ANKS6, ANO2, ANO4, ANO5, ANO6, ANP32CP, ANPEP, ANTXR1, ANXA10, AOC3, AOX1, AP2A2, AP2B1, AP2M1, AP3B2, AP3M2, AP4B1, AP4E1,
AP5Z1, APBA1, APBA2, APBB2, APC, APC2, APCDD1, APCDD1L, APCS, APLP1, APLP2, APOB, APOBEC4, APOBR, APOH, APOL3, APOL5, APP, APPBP2, AQP1, AQP10, AQP12B, AQP7, AQP9, ARAP1,
ARAP3, ARC, AREG, AREL1, ARFGEF2, ARFGEF3, ARFIP2, ARHGAP10, ARHGAP17, ARHGAP22, ARHGAP23, ARHGAP24, ARHGAP25, ARHGAP26, ARHGAP29, ARHGAP30, ARHGAP32, ARHGAP40, ARHGAP44, ARHGAP9, ARHGEF10L, ARHGEF11, ARHGEF12, ARHGEF3, ARHGEF38,
ARHGEF4, ARHGEF5, ARHGEF6, ARHGEF7, ARID1A, ARID1B, ARID2, ARIH1, ARL10, ARMC5, ARMCX2, ARPC2, ARPP21, ARR3, ARSF, ART3, ASAH2, ASAP2, ASAP3, ASB10, ASB14, ASB15, ASB17, ASB2, ASCC2,
ASIC1, ASIC2, ASIC4, ASL, ASNS, ASPDH, ASPG, ASPH, ASPHD2, ASPM, ASRGL1, ASS1, ASTL, ASTN1, ASTN2, ASXL1, ASXL2, ASXL3, ATAD1, ATAD2, ATAD2B, ATAD3B, ATAD5, ATCAY, ATF6B,
ATG13, ATG2A, ATM, ATOSA, ATP10D, ATP12A, ATP13A4, ATP13A5, ATP1A1, ATP1A3, ATP1A4, ATP2A3, ATP2B2, ATP2B4, ATP2C1, ATP2C2, ATP4A, ATP4B, ATP6V0A1, ATP6V0A2, ATP6V0A4, ATP6V1A, ATP7A, ATP7B, ATP8A1,
ATP8A2, ATP8B1, ATP8B2, ATP8B3, ATP8B4, ATP9B, ATR, ATRIP, ATRNL1, ATXN1, ATXN3, ATXN7L1, ATXN7L2, AUTS2, AXDND1, AXIN2, AZI2, AZU1, B3GALNT2, B3GALT2, B4GALNT2, B4GALNT3, BAAT, BAG6, BAIAP2L1,
BAIAP3, BANK1, BARHL2, BATF3, BAZ2A, BBS1, BBS7, BBX, BCAN, BCAS3, BCL11A, BCL11B, BCL2L10, BCL6, BCL9, BCLAF1, BCO1, BCOR, BCORL1, BCR, BDH2, BDKRB1, BDNF, BEND2, BEX2,
BEX5, BICC1, BIN2, BIN3, BIRC5, BIRC6, BIRC8, BLOC1S5, BLTP1, BLTP3B, BMP3, BMP7, BMPER, BMPR1B, BMS1, BMX, BNC1, BNC2, BOC, BPI, BPIFB2, BPIFB6, BPIFC, BPTF, BRCA2,
BRD4, BRF1, BRF2, BRINP2, BRINP3, BRIP1, BRPF1, BRPF3, BRSK1, BSN, BSND, BSPH1, BTBD2, BTBD7, BTBD9, BTG4, BTN1A1, BTN3A1, BTN3A3, BTNL8, BTNL9, BUB1B, C1QA, C1QTNF4, C2,
C2CD2, C2CD4A, C3, C5, C5AR1, C5AR2, C6, C8B, C9, CA1, CA12, CA2, CA6, CA9, CAB39L, CABP1, CABS1, CACHD1, CACNA1A, CACNA1B, CACNA1C, CACNA1D, CACNA1E, CACNA1F, CACNA1G,
CACNA1H, CACNA1I, CACNA1S, CACNA2D1, CACNA2D3, CACNA2D4, CACNG1, CACNG3, CACNG4, CACNG7, CAD, CADM2, CADPS2, CAGE1, CALCR, CALCRL, CALHM1, CALHM5, CALML3, CALR3, CAMK4, CAMKK1, CAMKV, CAMTA1, CAND1,
CANT1, CAPN11, CAPN13, CAPN14, CAPN15, CAPN2, CAPN3, CAPRIN1, CAPS2, CAPSL, CAPZA1, CAPZA3, CARD10, CARD11, CARMIL1, CARMIL2, CASD1, CASK, CASKIN1, CASKIN2, CASP1, CASP14, CASP7, CASP8AP2, CASP9,
CASR, CASS4, CASZ1, CAT, CATSPER1, CATSPER2, CATSPER3, CATSPER4, CATSPERB, CAVIN1, CBFA2T2, CBLB, CBR3, CBX2, CBX4, CBX6, CBX7, CBX8, CBY2, CC2D2A, CCAR1, CCDC102B, CCDC141, CCDC144A, CCDC146,
CCDC149, CCDC150, CCDC180, CCDC28A, CCDC40, CCDC60, CCDC69, CCDC70, CCDC73, CCDC74B, CCDC80, CCDC83, CCDC87, CCDC88B, CCDC88C, CCDC97, CCL13, CCL8, CCN4, CCN5, CCNA1, CCNB1IP1, CCNF, CCNI2, CCNYL3,
CCPG1, CCR1, CCRL2, CCT8L2, CD109, CD163, CD163L1, CD164L2, CD177, CD180, CD19, CD1A, CD1C, CD1E, CD22, CD244, CD300A, CD300E, CD300LB, CD33, CD40, CD52, CD6, CD68, CD70,
CD79A, CD79B, CD83, CD84, CD96, CDC23, CDC34, CDC42BPA, CDC42BPB, CDC42BPG, CDCP1, CDH10, CDH11, CDH12, CDH13, CDH16, CDH17, CDH18, CDH2, CDH20, CDH22, CDH23, CDH24, CDH26, CDH4,
CDH5, CDH7, CDH8, CDH9, CDHR2, CDHR3, CDK10, CDK3, CDK5RAP3, CDKAL1, CDKL2, CDKL3, CDKL4, CDKL5, CDKN2A, CDRT15, CDSN, CEACAM1, CEACAM19, CEACAM4, CEACAM5, CECR2, CEL, CELF4, CELF5,
CELSR1, CELSR2, CEMIP, CENPN, CEP104, CEP112, CEP192, CEP290, CEP350, CEP68, CEP72, CEPT1, CERKL, CERS4, CES1, CETP, CFAP100, CFAP251, CFAP43, CFAP45, CFAP46, CFAP57, CFAP58, CFAP74, CFH,
CFHR2, CFHR3, CFHR5, CFI, CFTR, CGGBP1, CGRRF1, CHADL, CHAT, CHD2, CHD5, CHD6, CHD7, CHD8, CHGB, CHIT1, CHML, CHMP4B, CHMP4C, CHMP7, CHN2, CHODL, CHRDL1, CHRM2, CHRM3,
CHRNA2, CHRNA3, CHRNA4, CHRNA7, CHRNB2, CHRNB4, CHRND, CHST1, CHST13, CHST4, CILP, CILP2, CIMAP1C, CIT, CKAP2, CKMT1B, CLASP1, CLC, CLCA1, CLCA4, CLCNKA, CLCNKB, CLDN17, CLDN9, CLEC10A,
CLEC12A, CLEC14A, CLEC3A, CLEC4D, CLEC4F, CLEC4G, CLEC4M, CLGN, CLIC3, CLIC6, CLIP4, CLK1, CLMP, CLRN2, CLRN3, CLSPN, CLSTN2, CLSTN3, CLTCL1, CLUH, CLUL1, CLYBL, CMAHP, CMPK2, CMTM2,
CMTM5, CMYA5, CNDP2, CNGA3, CNGA4, CNGB1, CNGB3, CNKSR1, CNN2, CNNM2, CNTFR, CNTN1, CNTN4, CNTN5, CNTN6, CNTNAP2, CNTNAP3, CNTNAP3B, CNTNAP4, CNTRL, CNTROB, COBL, COG3, COG6, COG7,
COL11A1, COL11A2, COL12A1, COL13A1, COL14A1, COL16A1, COL17A1, COL18A1, COL19A1, COL1A1, COL1A2, COL20A1, COL21A1, COL22A1, COL23A1, COL24A1, COL25A1, COL26A1, COL28A1, COL2A1, COL3A1, COL4A1, COL4A2, COL4A4, COL4A5,
COL4A6, COL5A1, COL5A2, COL5A3, COL6A2, COL6A3, COL6A6, COL7A1, COL9A1, COL9A2, COL9A3, COLEC11, COPG1, COPS7A, COQ2, COQ7, CORIN, CORO7, CORT, COX7B2, CP, CPA3, CPA4, CPEB1, CPEB4,
CPED1, CPM, CPN1, CPNE3, CPNE6, CPQ, CPS1, CPSF7, CPT1B, CR1, CR1L, CR2, CRABP1, CRAMP1, CRAT, CRB1, CREB3L1, CREB3L2, CREB5, CREBBP, CRELD1, CRHR1, CRIM1, CRIP2, CRIPAK,
CRISP1, CRISP3, CRP, CRPPA, CRY2, CRYBA4, CRYBB3, CRYBG1, CRYBG2, CRYGD, CSAD, CSAG1, CSDE1, CSF1R, CSF2RB, CSHL1, CSMD1, CSMD2, CSMD3, CSN3, CSNK1G3, CSNK2A2, CTAG2, CTAGE1, CTBP2,
CTCFL, CTNNA2, CTNNA3, CTNNB1, CTNNBIP1, CTPS1, CTRC, CTSF, CTSH, CUBN, CUX1, CUX2, CWH43, CXADR, CXCL2, CXCL5, CYB5R5, CYFIP1, CYFIP2, CYLC1, CYP11A1, CYP11B1, CYP19A1, CYP24A1, CYP26A1,
CYP27C1, CYP2A6, CYP2A7, CYP2A7P1, CYP2B6, CYP2C18, CYP2C19, CYP2C8, CYP2C9, CYP2F1, CYP3A4, CYP46A1, CYP4A11, CYP4A22, CYP4F11, CYP4F12, CYP4F22, CYP4F3, CYP4F8, CYP51A1, CYP7B1, CYP8B1, CYRIA, CYTH1, CYTIP,
CYYR1, DAAM2, DAB1, DAB2IP, DAO, DARS1, DBH, DBX2, DCAF12, DCAF12L1, DCAF16, DCAF4L2, DCAF7, DCC, DCDC2C, DCHS2, DCLK1, DCLK3, DCN, DCST2, DCUN1D2, DDC, DDN, DDOST, DDR1,
DDX12P, DDX23, DDX24, DDX31, DDX4, DDX46, DDX60, DDX60L, DEDD2, DEF8, DEFB113, DEFB114, DEFB119, DEFB121, DENND11, DENND2B, DENND2C, DENND4C, DEPDC1, DEPDC1B, DEPDC5, DERL2, DERL3, DES, DEUP1,
DGCR2, DGKI, DHCR7, DHH, DHRS11, DHRS2, DHRS7C, DHX36, DHX37, DIDO1, DIP2C, DIPK1A, DIS3L2, DISP1, DISP3, DKK2, DLC1, DLD, DLEC1, DLG2, DLG3, DLG5, DMAC2, DMBT1, DMD,
DMKN, DMRT2, DMRT3, DMXL1, DMXL2, DNAAF3, DNAAF5, DNAH1, DNAH10, DNAH11, DNAH12, DNAH14, DNAH17, DNAH2, DNAH3, DNAH5, DNAH6, DNAH7, DNAH8, DNAH9, DNAI1, DNAI2, DNAI3, DNAI7, DNAJC13,
DNAJC7, DNHD1, DNM1, DNM3, DNMT3L, DNTT, DNTTIP2, DOCK1, DOCK10, DOCK2, DOCK3, DOCK4, DOCK5, DOCK6, DOCK8, DOCK9, DOK2, DOLPP1, DOP1B, DOT1L, DPEP2, DPF1, DPH2, DPP4, DPP6,
DPPA2, DPRX, DPT, DPYD, DRC7, DRD3, DRG2, DRP2, DSC2, DSC3, DSCAM, DSCAML1, DSE, DSEL, DSG1, DSG2, DSG3, DSG4, DSP, DSPP, DST, DTHD1, DTNB, DTX1, DUOX2,
DUOXA2, DUS2, DUSP10, DUSP29, DVL1, DVL2, DVL3, DYDC2, DYM, DYNC1H1, DYNC1I1, DYNC1I2, DYNC2I1, DYNLRB2, DYRK4, DYSF, DZIP1L, E2F8, EAF1, EBF2, EBF4, ECE2, ECM1, EDC4, EDEM1,
EDN1, EDNRA, EEF1DP1, EFCAB14, EFCAB3, EFCAB6, EFCAB7, EFEMP1, EFHB, EFHC2, EFNA2, EFNB1, EFS, EGF, EGFL6, EGLN2, EGR1, EGR3, EHBP1, EHD2, EIF1, EIF2AK1, EIF2AK3, EIF2AK4, EIF2D,
EIF2S2, EIF3A, EIF3L, EIF4G1, EIF5A2, ELAPOR1, ELAPOR2, ELAVL2, ELAVL4, ELF5, ELFN2, ELMOD3, ELN, ELOA, ELP1, EMC1, EMCN, EMID1, EMILIN3, EML1, EML5, EML6, ENAM, ENDOV, ENG,
ENOX1, ENPEP, ENPP1, ENPP3, ENPP5, ENPP6, ENTHD1, ENTPD3, ENTR1, ENTREP2, ENTREP3, EP300, EP400, EPB41L1, EPB41L4A, EPC1, EPG5, EPHA1, EPHA10, EPHA4, EPHA5, EPHB1, EPHB2, EPHB6, EPHX1,
EPHX2, EPPK1, EPS15L1, EPS8L3, EPX, ERAP2, ERBB4, ERC2, ERCC6, ERCC8, ERG, ERI2, ERICH6, ERICH6B, ERN1, ERN2, ERVFRD-1, ESCO1, ESM1, ESPN, ESR1, ESRP1, ESRRB, ESYT3, ETS2,
EVPL, EVX1, EXOC3L1, EXOC5, EXOSC10, EYA1, EYA2, EYA4, EYS, EZH1, F10, F11, F11R, F13A1, F13B, F2, F7, F8, F9, FAABTP, FAAH2, FABP2, FABP7, FADS3, FAM110A,
FAM110B, FAM114A2, FAM124A, FAM135A, FAM135B, FAM13A, FAM13C, FAM149B1, FAM151A, FAM153A, FAM153B, FAM153CP, FAM162B, FAM163A, FAM169A, FAM170B, FAM181A, FAM184A, FAM184B, FAM193B, FAM20A, FAM221B, FAM47A, FAM47C, FAM47E,
FAM78B, FAM81B, FAN1, FANCB, FANCD2, FANCG, FAP, FARSA, FASTKD4, FAT2, FAT3, FAT4, FBLIM1, FBLN1, FBN1, FBXL13, FBXL16, FBXO10, FBXO16, FBXO22, FBXO24, FBXO34, FBXO38, FBXO40, FBXO41,
FBXO42, FBXW10B, FBXW12, FCGBP, FCGR2B, FCHO1, FCRL4, FCRL5, FCRL6, FDPS, FER1L5, FER1L6, FERMT2, FEZF2, FFAR2, FFAR4, FGB, FGD2, FGD5, FGF1, FGF12, FGF16, FGF9, FGFR2, FGFR3,
FGFR4, FGGY, FGL1, FGR, FHIP2B, FHOD1, FHOD3, FIG4, FILIP1, FKBP10, FKBP15, FKBP1C, FKBP5, FKBP7, FLG, FLG2, FLJ22184, FLNB, FLNC, FLRT1, FLRT2, FLT1, FLT3, FLT3LG, FLT4,
FMN2, FMNL1, FMNL2, FMO1, FMO2, FMO4, FMO6P, FN1, FNDC1, FNDC3B, FOLH1B, FOLR3, FOSB, FOXD4, FOXI1, FOXI2, FOXJ1, FOXJ3, FOXN1, FOXN4, FOXO1, FOXR2, FOXS1, FRAS1, FREM1,
FREM2, FRG1, FRG2, FRMD1, FRMD3, FRMD5, FRMPD1, FRMPD2, FRMPD4, FRRS1, FRY, FSIP1, FSIP2, FSTL4, FTHL17, FTO, FUCA1, FUCA2, FURIN, FUT3, FYB1, FYCO1, FZR1, G6PC1, GAB4,
GABBR2, GABRA2, GABRA4, GABRB1, GABRE, GABRG1, GABRG2, GABRQ, GABRR2, GABRR3, GAD2, GADL1, GALNT13, GALNT14, GALNT15, GALNT16, GALNT17, GALNT18, GALNTL6, GALR1, GAN, GAPDHS, GAPT, GAPVD1, GAREM1,
GAREM2, GARIN1B, GARIN4, GAS2L2, GASK1A, GATA3, GATA4, GATD1, GBA1, GBP2, GBP4, GBP6, GBP7, GCC2, GCG, GCKR, GCN1, GCNT1, GCNT2, GCNT7, GDAP1L1, GDF6, GDI2, GDNF, GDPD5,
GEMIN5, GFI1B, GFM2, GFRA2, GFRA3, GFRAL, GGT1, GH1, GH2, GIGYF2, GIMAP2, GIMAP4, GIMAP5, GIMAP7, GIMAP8, GINS2, GIPC2, GJA1, GJA10, GJA8, GJA9, GJB3, GJB4, GJB7, GJC1,
GK2, GKN2, GLB1L, GLB1L2, GLB1L3, GLI2, GLMN, GLP1R, GLP2R, GLRA1, GLUD1, GLYAT, GLYATL1, GLYATL2, GMDS, GMIP, GMPPB, GMPS, GNA11, GNAI2, GNAS, GNB3, GOLGA3, GOLGA5, GOLGA6B,
GORAB, GOT1L1, GPAM, GPATCH1, GPATCH11, GPATCH8, GPBAR1, GPBP1, GPC4, GPC5, GPHN, GPLD1, GPR101, GPR119, GPR139, GPR142, GPR149, GPR15, GPR152, GPR158, GPR161, GPR17, GPR173, GPR179, GPR25,
GPR27, GPR31, GPR32, GPR6, GPR75, GPR78, GPR83, GPR85, GPRC6A, GPRIN1, GPRIN2, GPRIN3, GPSM3, GPX5, GRAMD1C, GRAMD2A, GRB10, GRB7, GREB1L, GRHL2, GRIA1, GRIA3, GRID2, GRIK2, GRIK4,
GRIK5, GRIN1, GRIN2A, GRIN2B, GRIN2D, GRIP1, GRIP2, GRK1, GRK3, GRK4, GRM1, GRM3, GRM4, GRM6, GRM7, GRM8, GRXCR1, GSDMA, GSDMB, GSDME, GSG1, GSG1L, GSK3B, GSTCD, GSTM4,
GTF2A2, GTF2F1, GTF3C1, GTF3C2, GTPBP1, GTSE1, GUCA2B, GUCY2F, GULP1, GYG2, GYS2, GZMB, H1-2, H2BC1, H2BW2, H4C11, HAAO, HAL, HAND2, HAO2, HAS2, HAUS5, HAVCR1, HBG1, HBG2,
HBS1L, HCAR1, HCAR2, HCAR3, HCFC1, HCK, HCLS1, HCN2, HCN4, HCRTR2, HDAC9, HDC, HEATR4, HECW1, HECW2, HELB, HELLS, HELT, HELZ2, HEMGN, HEPHL1, HERC1, HERC2, HERC3, HERC4,
HERC5, HERPUD1, HEYL, HFM1, HGD, HGFAC, HHIP, HHIPL1, HHIPL2, HIC1, HIF3A, HIP1, HIP1R, HIPK4, HIRA, HIVEP1, HIVEP3, HK2, HK3, HLA-DMB, HLA-DQB2, HLA-DRB1, HLA-G, HLCS, HLF,
HMCN1, HMGB4, HMGCLL1, HMGCS2, HMGXB3, HMSD, HMX3, HNF1A, HNF1B, HNF4A, HNF4G, HNMT, HNRNPA1P16, HNRNPA3, HNRNPCL1, HNRNPF, HOXA4, HOXB1, HOXB13, HOXB3, HOXB7, HOXC10, HOXD12, HOXD9, HP1BP3,
HPCA, HPGDS, HPR, HPS1, HPS5, HPX, HRC, HRG, HRH3, HRNR, HS3ST2, HS3ST4, HS3ST6, HSD17B13, HSD17B2, HSD17B7, HSD3B2, HSF2BP, HSF5, HSPA12A, HSPB1, HSPBAP1, HSPG2, HSPH1, HTN1,
HTR1A, HTR1E, HTR3C, HTR3E, HUNK, HYDIN, IBSP, ICA1L, ICAM2, ID4, IDO1, IDO2, IDS, IFI16, IFNA16, IFNA5, IFNL2, IFNW1, IFT52, IGF1R, IGF2, IGF2BP1, IGF2R, IGFN1, IGSF1,
IGSF10, IGSF21, IGSF22, IKZF2, IL10RA, IL12RB1, IL16, IL17B, IL17RA, IL1R2, IL1RAP, IL1RAPL1, IL1RAPL2, IL21R, IL22RA1, IL25, IL27, IL27RA, IL2RA, IL2RB, IL3, IL34, IL36A, IL36B, IL36G,
IL36R, IL37, IL38, IL4, IL7R, ILF3, IMPDH1, IMPG1, ING1, ING4, INHBA, INO80D, INPP4B, INPP5D, INPP5J, INSR, INSRR, INSYN2A, INSYN2B, INTS1, INTS11, INTS2, INTS6L, INVS, IPCEF1,
IPO11, IQCH, IQGAP1, IQGAP2, IQSEC1, IQSEC3, IQUB, IRAK2, IRAK3, IRF8, IRS1, IRX1, IRX4, IRX5, ISLR, ISLR2, ISM1, ISM2, ITGA1, ITGA11, ITGA2, ITGA2B, ITGA5, ITGA7, ITGA8,
ITGA9, ITGAD, ITGAE, ITGAL, ITGAM, ITGB3, ITGB4, ITIH1, ITIH2, ITIH4, ITIH5, ITIH6, ITK, ITLN2, ITPK1, ITPR1, ITPRID1, ITSN1, ITSN2, IZUMO1, IZUMO2, IZUMO3, JADE2, JAG2, JAK3,
JAKMIP1, JAKMIP2, JCAD, JPH1, JPH3, JUP, KALRN, KANK1, KASH5, KBTBD12, KCNA1, KCNA10, KCNA4, KCNB2, KCND1, KCND2, KCND3, KCNG4, KCNH1, KCNH2, KCNH5, KCNH6, KCNH7, KCNH8, KCNIP1,
KCNIP4, KCNJ10, KCNJ11, KCNJ2, KCNJ3, KCNJ4, KCNJ6, KCNJ8, KCNK1, KCNK10, KCNK13, KCNMA1, KCNMB1, KCNN1, KCNQ1, KCNQ4, KCNQ5, KCNT2, KCNU1, KCTD17, KCTD9P2, KDELR2, KDM1A, KDM4A, KDM5A,
KDM5B, KDM5D, KDM6A, KDM6B, KDR, KEAP1, KEL, KIAA0232, KIAA0319, KIAA0408, KIAA1210, KIAA1217, KIAA1549, KIAA1671, KIAA1755, KIDINS220, KIF13A, KIF16B, KIF18A, KIF18B, KIF19, KIF1A, KIF1B, KIF20B, KIF21B,
KIF23, KIF25, KIF26A, KIF2B, KIF4B, KIF5A, KIF5C, KIF7, KIFC3, KIN, KIR2DL1, KIR2DL3, KIR3DL1, KIR3DL2, KIRREL1, KIRREL3, KL, KLB, KLF12, KLF15, KLF3, KLF4, KLHDC7A, KLHDC7B, KLHDC8A,
KLHL13, KLHL17, KLHL6, KLHL9, KLK11, KLK12, KLK15, KLK5, KLKB1, KLRC2, KLRC3, KMT2C, KMT2D, KMT5A, KNG1, KPNA4, KPNA5, KPNA7, KRABD3, KRT10, KRT13, KRT15, KRT16, KRT17, KRT2,
KRT20, KRT24, KRT26, KRT28, KRT31, KRT32, KRT35, KRT37, KRT38, KRT40, KRT5, KRT6A, KRT6C, KRT7, KRT71, KRT74, KRT76, KRT79, KRT82, KRT85, KRTAP10-12, KRTAP10-7, KRTAP12-3, KRTAP13-4, KRTAP15-1,
KRTAP19-8, KRTAP5-1, KRTAP5-5, KRTAP6-3, KRTAP9-8, KRTDAP, KSR1, KSR2, KTN1, L1CAM, L1TD1, L3MBTL1, L3MBTL4, LACTB, LAMA1, LAMA2, LAMA3, LAMA5, LAMB2, LAMB3, LAMB4, LAMC3, LAMP2, LANCL1, LAP3,
LARP4B, LARP6, LATS1, LBP, LCA5L, LCE1E, LCK, LCP2, LCT, LDHA, LDLRAP1, LEFTY2, LEKR1, LENG8, LGALS12, LGALS13, LGALS14, LGI1, LGR6, LHCGR, LHFPL6, LHX4, LHX5, LIFR, LILRA2,
LILRA4, LILRA6, LILRB1, LILRB2, LIMK2, LIN28A, LIN7A, LINGO1, LINGO2, LIPF, LIPI, LIPM, LIPN, LIPT1, LLGL2, LMAN1L, LMCD1, LMO7, LMOD1, LMTK2, LMX1A, LOC390956, LOXHD1, LPA, LPCAT1,
LPL, LPO, LRATD1, LRBA, LRCH2, LRFN1, LRFN5, LRIG1, LRIG2, LRIT1, LRIT2, LRP1, LRP10, LRP12, LRP1B, LRP2, LRP4, LRP5, LRP8, LRPPRC, LRRC10, LRRC15, LRRC18, LRRC28, LRRC37A3,
LRRC38, LRRC39, LRRC43, LRRC47, LRRC49, LRRC4C, LRRC52, LRRC55, LRRC61, LRRC66, LRRC7, LRRC71, LRRC8C, LRRCC1, LRRD1, LRRFIP2, LRRIQ1, LRRIQ3, LRRK1, LRRK2, LRRN1, LRRN2, LRRN4, LRRTM1, LRRTM3,
LRSAM1, LRTM1, LRTM2, LRWD1, LTBP2, LUC7L, LY6D, LY6G6D, LY75, LY9, LYNX1, LYPD3, LYPD6B, LYST, LYVE1, LYZL4, LZTFL1, LZTR1, LZTS1, MAB21L2, MACC1, MACF1, MACO1, MACROD2, MAF1,
MAGEA3, MAGEB10, MAGEB18, MAGEB4, MAGEB6, MAGEC1, MAGEC2, MAGEC3, MAGEE2, MAGI1, MAGI2, MAGI3, MALL, MAMDC2, MAN2C1, MANBA, MANSC1, MAOB, MAP10, MAP1A, MAP2K3, MAP2K7, MAP3K11, MAP3K19, MAP3K20,
MAP3K21, MAP3K7, MAP3K8, MAP4, MAP4K1, MAP4K2, MAP4K3, MAP7D1, MAP7D2, MAP9, MAPK4, MAPK7, MAPK9, MAPKAP1, MAPKBP1, MAPT, MARCHF1, MARCHF10, MARCHF11, MARCHF2, MARCHF4, MARCHF8, MARCO, MARF1, MARK1,
MARK4, MARS1, MARVELD3, MASP1, MAST1, MAST4, MASTL, MATCAP1, MATCAP2, MATN2, MATN3, MATN4, MATR3, MAU2, MBD1, MBD5, MBL2, MBOAT2, MBOAT7, MBTPS1, MC2R, MCAT, MCC, MCF2, MCF2L,
MCF2L2, MCHR1, MCM9, MCOLN2, MCRS1, MCTP1, MCTP2, MCU, MCUB, MDGA1, MDN1, ME1, MECOM, MECP2, MECR, MED1, MED13L, MED21, MEFV, MEI1, MEIG1, MEIS3, MEP1B, MEPE, MERTK,
MET, METAP1, METTL21C, METTL3, METTL4, MEX3B, MEX3D, MFHAS1, MFSD6L, MGA, MGAM, MGAT4C, MGAT5B, MGRN1, MIB2, MICAL2, MICAL3, MICALL2, MID2, MINAR1, MINK1, MIP, MIR3654, MIXL1, MKI67,
MKRN3, MKX, MLLT10, MLLT3, MLXIPL, MMAB, MMP2, MMP26, MMP27, MMP8, MMP9, MMRN1, MN1, MNS1, MOCOS, MOCS1, MOCS3, MOG, MOGAT3, MON2, MORC1, MORF4L1, MORN1, MOS, MOSPD3

Gene list: SW684
disease: fibrosarcoma (Cell Line Ontology, CLO_0009198)
